Compounds and their targets, Probes & Drugs
Organism: Homo sapiens

TERLAKIREN: CTSD (biochemical pActivity 7.62); REN1 (inhibitor; biochemical pActivity 9.41)
PD081969: CTSD (biochemical pActivity 8.48); BACE1 (biochemical pActivity 6.07)
PD129823: CTSD (biochemical pActivity 9.0); BACE1 (biochemical pActivity 7.77; cellular pActivity 7.7); CTSE (biochemical pActivity 9.4)
PD129825: CTSD (biochemical pActivity 9.0); BACE1 (biochemical pActivity 8.7; cellular pActivity 4.62)
TB-11: CTSD (biochemical pActivity 9.9); CTSE (biochemical pActivity 8.72); BACE1 (biochemical pActivity 7.31)
N-Aminoethylmorpholine: CTSD (inhibitor)
PD059877: CTSD (inhibitor)
S-Methylcysteine: CTSD (inhibitor); MGMT (inhibitor)
compound 33 [PMID: 32003991]: CTSD (inhibitor; biochemical pActivity 8.6)
PMID10498202C1: CTSD (inhibitor; biochemical pActivity 9.2)
grassystatin G: CTSE (inhibitor; biochemical pActivity 6.88); CTSD (inhibitor; biochemical pActivity 7.18)
WRR-112: CTSF (inhibitor)
WRR-99: CTSF (inhibitor)
PD060092: CTSF (inhibitor; covalent)
Y-40613: CTSG (biochemical pActivity 6.14); CMA1 (biochemical pActivity 8.04); MCPT9 (biochemical pActivity 7.39)
PD193154: CTSG (biochemical pActivity 6.72); ELANE (inhibitor; covalent; biochemical pActivity 5.48)
Bis-Napthyl Beta-Ketophosphonic Acid: CTSG (inhibitor)
PMID22595175C4g: CTSG (inhibitor; biochemical pActivity 4.85); ELANE (inhibitor; biochemical pActivity 4.99); PRTN3 (inhibitor; biochemical pActivity 5.85)
PD193576: CTSG (inhibitor; covalent)
compound 1e [PMID: 27285276]: CTSH (inhibitor; biochemical pActivity 6.36)
PD195585: CTSK (biochemical pActivity 4.14); L3 (inhibitor; covalent)
PD119626: CTSK (biochemical pActivity 5.08); CTSS (biochemical pActivity 7.6)
N-acetyl-phenylalanyl-glycine-nitrile: CTSK (biochemical pActivity 5.12); CTSS (biochemical pActivity 5.85); CTSL (biochemical pActivity 5.24)
PD194371: CTSK (biochemical pActivity 5.2); CTSC (inhibitor; covalent; biochemical pActivity 8.3; cellular pActivity 7.9)
PD186923: CTSK (biochemical pActivity 5.47)
PD138352: CTSK (biochemical pActivity 5.48); CTSL (biochemical pActivity 4.33); CTSS (biochemical pActivity 6.19)
PD138369: CTSK (biochemical pActivity 5.68); CTSL (biochemical pActivity 5.35); CTSS (biochemical pActivity 6.12)
PD193968: CTSK (biochemical pActivity 5.78); CTSS (inhibitor; covalent; biochemical pActivity 7.24; cellular pActivity 6.86)
PD182317: CTSK (biochemical pActivity 5.98)
PD180418: CTSK (biochemical pActivity 6.0)
PD138320: CTSK (biochemical pActivity 6.06); CTSS (biochemical pActivity 5.18)
PD138343: CTSK (biochemical pActivity 6.14); CTSL (biochemical pActivity 4.72); CTSS (biochemical pActivity 6.18)
PD182145: CTSK (biochemical pActivity 6.17)
PD195505: CTSK (biochemical pActivity 6.33); CTSS (inhibitor; covalent; biochemical pActivity 8.02; cellular pActivity 6.97)
CHEMBL3261920: CTSK (biochemical pActivity 6.4); KCNH2 (biochemical pActivity 5.57); CTSC (biochemical pActivity 8.4; cellular pActivity 9.0)
CHEMBL1209145: CTSK (biochemical pActivity 6.48); CTSS (biochemical pActivity 8.14; cellular pActivity 7.2)
PD138321: CTSK (biochemical pActivity 6.64); CTSS (biochemical pActivity 5.08)
PD218362: CTSK (biochemical pActivity 6.7)
PD182146: CTSK (biochemical pActivity 6.77)
PD180419: CTSK (biochemical pActivity 6.92)
